AR 27270436 ChIP-Seq LNCaP Human Prostate Carcinoma
Homo sapiens, Enrichr library ChEA 2022

Study: PMID:27270436
Set type: target genes near binding peaks of a transcription factor in ChIP experiments
Resource: https://maayanlab.cloud/chea3/

Genes (182):
ACMSD, ADAMTS8, ADGRA1, AGXT2, AMTN, ANK3, ANKRD30BL, APP, ARAP2, ARHGAP12, ARHGEF26, ARRDC1, ASCL4, ATP5MG, ATP6V1A, ATXN7L1, BCL2, C1GALT1, CAB39L, CAMKK2, CASD1, CASQ2, CCDC57, CD46, CDC27,
CDHR3, CEMIP2, CEP350, CHD3, CHRNA2, CLDN12, CNN3, COMMD7, CRAMP1, CTBP1, CTXN3, CUZD1, CYP19A1, CYP3A43, DEFA1B, DHCR24, DLG5, DNAH5, DNM1L, EFNA1, EIF3I, EPN1, ERCC6, EVA1C, EYA2,
FAIM, FAM107B, FAM174B, FBXO38, FCRLB, FKBP5, FLNB, FNDC3B, FRG1, G3BP2, GABRB3, GAPVD1, GHRHR, GPR65, GREB1, GTF2IRD1, H3-3B, HECTD4, HEPACAM2, HNRNPH3, HYDIN, ISX, KANK1, KCNS1, KRT4,
LACTB2, LARP1B, LEPR, LIPT1, LPAR6, LRRIQ4, LSM11, MATR3, MC5R, MCM7, MED27, MEGF6, METTL9, MYO1B, MYO6, NCOR2, NEBL, NET1, NEXN, NFIB, NFKB1, NIBAN2, NOSTRIN, NPEPL1, NPFFR2,
NRARP, NSD2, NT5DC1, NUP93, NUPR1, OTUD7B, PBLD, PDE3A, PDE4D, PDE9A, PER1, PEX10, PGC, PHF8, PHLPP2, PIGZ, PIK3AP1, PKP4, PLB1, PLPP5, PNLIPRP3, POLG2, PRDM1, PRKACB, PRR15L,
PRRC1, PSEN1, R3HDM2, RANBP17, RASEF, REP15, RFFL, RHPN2, RIMS2, RPRD1B, SELENBP1, SEMA6D, SF3B4, SFPQ, SGK3, SHPRH, SLC13A1, SLC20A2, SLC2A13, SLC2A7, SNRPN, SNX16, SPIC, STOM, STRN,
STX6, TBX10, TCHH, TEX36, TG, THRAP3, THUMPD1, TIGD6, TKTL2, TMEM100, TNFSF11, TOX3, TPRG1, TRIM48, TRIM68, TRPM1, TTLL6, UGT2B10, UGT2B7, UIMC1, UPB1, UQCRQ, USP29, UTS2B, WASHC3,
WDPCP, WDR64, WDR74, WNT7B, WWTR1, ZBTB7B, ZC3HAV1
